Organism: Drosophila melanogaster
Source: FlyBase phenotype annotations (phenotypic class, or the anatomical structure affected)

Genes whose perturbation gives this phenotype (1):
- slp1 (sloppy paired 1): slp1<A509> PMID:1317319; slp1<3> PMID:1317319; slp1<Δ41E> PMID:1317319

Phenotype: ventroposterior arm of apodeme of rostrum-haustellum joint
Long and slender ventroposterior arm of the apodeme of the rostrum-haustellum joint (McKellar et al., 2020). Its end is attached to the external cuticle of the rostrum (McKellar et al., 2020).
Identifier: FBbt:00004538
Parent terms: is a integumentary specialization; part of apodeme of rostrum-haustellum joint
